microRNA set: HDAC2
Species: Homo sapiens
Database: miEAA, miRTarBase mature

microRNAs (6):
hsa-let-7f-5p, hsa-miR-1-3p, hsa-miR-145-5p, hsa-miR-149-5p, hsa-miR-455-3p, hsa-miR-92a-3p
